Compound: Kinome_731
Species: Homo sapiens
Database: DSigDB
Evidence: kinase inhibitor profiling, Roche panel

Targets (1):
- RET (ret proto-oncogene): Ki 12.5893 nM
